Gene list: SUBCORTICAL VOLUME (MOSTEST)
Species: Homo sapiens
Database: Enrichr library GWAS Catalog 2025
Set type: genes mapped to variants associated with a trait
Resource: https://www.ebi.ac.uk/gwas

Genes (594):
ABCE1, ABCF3, ABCG2, ABHD1, ABI2, ABT1, ACAD11, ACKR3, ACKR4, ACSL6, ACTR1B, ADAM15, ADAMTS19, ADAMTS3, ADAMTS6, ADAMTS9, ADAMTSL4, AFAP1, AGBL5, AGFG2, AKR1A1, AKT3, ALPK1, AMIGO3, AMT,
AMZ1, ANAPC10, ANGPTL1, ANKRD36, ANKRD44, ANKS1A, AP4M1, APEH, APH1A, ARB2A, ARHGEF11, ARHGEF2, ARIH2, ASH1L, ATP13A2, ATP1B3, ATP6V1E2, ATRIP, ATXN7, AZGP1, BANK1, BBS9, BCL11A, BEND3, BMP8A,
BOLL, BSN, BTN1A1, BTN2A1, BTN2A2, BTN3A1, BTN3A2, BTN3A3, CA14, CACNA1S, CACNA2D2, CADPS, CALCRL, CAMKV, CAPZA1, CAPZB, CARF, CARMIL1, CCDC17, CCDC51, CCDC71, CDC20, CDC25A, CDC42EP3, CDC42SE2,
CDHR4, CDK6, CDKN2C, CELSR3, CENPA, CENPK, CENPW, CFAP141, CGREF1, CHIC2, CIART, CISH, CLK2, CLOCK, CMPK1, CNPY4, CNTN2, COL11A1, COL3A1, COL5A2, COL7A1, COPS6, COQ10B, COX5B, CPED1,
CPT2, CRB1, CREB3L4, CRIPT, CRMP1, CROCC, CRTC2, CSF2, CTTNBP2, CYB561D2, CYP20A1, CZIB, DAAM2, DAB1, DAG1, DALRD3, DAP3, DCST1, DCST2, DENND1B, DENND4B, DEPDC1B, DGKI, DHFR, DMRTA2,
DNAH11, DNAJC13, DOCK3, DPM3, DPP4, DPYSL3, DPYSL5, DSTYK, ECM1, EFNA1, EFNA3, EFNA4, EIF2B5, ELOVL1, ELOVL7, EMILIN1, ENTREP3, EPHA3, EPHA4, ERC2, ERCC8, ERVMER34-1, ETV3L, EXOC4, FAF1,
FAHD2B, FAM117B, FAM178B, FAM53A, FANCL, FBN2, FBXL7, FBXO24, FBXW12, FDPS, FGF18, FIP1L1, FNIP1, FOXD2, FOXE3, FOXO3, FOXP1, FOXP2, GABBR1, GAL3ST4, GATAD2B, GINM1, GLT8D1, GMNC, GMPPB,
GNA12, GNAI2, GNAT1, GNL3, GON4L, GPBP1L1, GPC2, GPX1, GPX6, GRB10, H1-1, H1-2, H1-5, H2AC11, H2AC12, H2AC13, H2AC14, H2AC15, H2AC16, H2AC17, H2AC4, H2AC6, H2AC7, H2BC11, H2BC12,
H2BC13, H2BC14, H2BC15, H2BC17, H2BC3, H2BC5, H3C1, H3C10, H3C11, H3C12, H3C2, H3C3, H3C4, H3C8, H4C1, H4C11, H4C12, H4C13, H4C2, H4C4, H4C5, H4C9, HAX1, HCN3, HDAC9,
HEATR5B, HEY2, HFE, HHIP, HINT1, HMGN4, HSPD1, HSPE1, HSPE1-MOB4, HTR1D, HYAL2, HYI, ICA1L, IER5, IFRD2, IGSF9, IHO1, IL3, ILDR2, IMPDH2, INAVA, INKA1, INTS3, IP6K1, IP6K2,
ISL1, ITIH1, ITIH3, ITIH4, JADE2, JTB, KATNA1, KCNK2, KCNK3, KCNN3, KDM1A, KHDC4, KHK, KIF21B, KIF26B, KIF6, KLF3, KLHDC8B, KLHL27, KRTCAP2, LACTBL1, LAMB2, LAMTOR4, LARP7, LARS2,
LATS1, LIMD1, LMNA, LRCH4, LRP11, LRP8, LRRC4, LRRC71, LSMEM2, LUZP1, LYPD6B, LYRM7, MACF1, MAEL, MAGI1, MAGOH, MAP2, MAP3K1, MAPKAPK3, MAPRE3, MARCHF4, MARS2, MAS1L, MAST2, MAST4,
MBLAC1, MCM7, MCTP1, MED8, MEPCE, MFAP2, MICOS10, MICOS10-NBL1, MIER3, MINAR2, MITF, MOB4, MOBP, MON1A, MOV10, MPL, MR1, MRPL32, MRPS21, MSH3, MST1, MST1R, MSTO1, MTX1, MUC1,
NASP, NBEAL1, NBL1, NCKAP5, NCKIPSD, NCOA7, NDUFAF2, NDUFAF3, NEK4, NEUROG2, NHSL1, NICN1, NKAPL, NLN, NME6, NMU, NOSTRIN, NPHP3, NPM1, NPRL2, NR2F1, NT5C1B, NT5C1B-RDH14, NT5DC2, NUAK2,
NUCKS1, NUP210L, NUP43, NYAP1, OR10C1, OR11A1, OR12D2, OR12D3, OR14J1, OR2B2, OR2B3, OR2B6, OR2H1, OR2H2, OR2J1, OR2J2, OR2J3, OR2W1, OR5V1, OST4, OTUD4, P4HA2, P4HTM, PABPC4, PBRM1,
PCMT1, PCOLCE, PDCL2, PDE4D, PDGFC, PDLIM4, PEAR1, PFKFB4, PGBD1, PIGF, PIK3R3, PILRA, PILRB, PKDCC, PKLR, PLCL1, PLEKHH2, PLXNB1, PM20D1, POGK, POM121L2, POU3F3, POU5F2, PPIC, PPIL4,
PPM1J, PPP1R35, PPWD1, PRDM16, PREB, PRKAG2, PRKAR2A, PRKCZ, PRPF3, PRR30, PSMA2, PSMD14, PSMD6, PVRIG, QRICH1, RAB13, RAB29, RAET1E, RAET1G, RALGPS2, RAPGEF6, RASL11B, RASSF1, RBBP5, RBM5,
RBM6, RDH14, RFTN2, RHOA, RHOC, RHOQ, RIT1, RNF123, RNF175, ROBO2, ROR1, RPL37A, RPRD2, RPS27, RREB1, RUNX2, RUSC1, RXFP4, SACM1L, SAP25, SCAMP3, SCAND3, SCFD2, SCGN, SDCCAG8,
SDHB, SEM1, SEMA3A, SEMA3F, SEMA6A, SETD9, SF3B1, SFRP2, SGTB, SH3RF3, SHISA5, SHLD3, SIX3, SLBP, SLC12A8, SLC17A1, SLC17A2, SLC17A3, SLC17A4, SLC22A4, SLC22A5, SLC25A20, SLC26A6, SLC27A3, SLC27A6,
SLC35F6, SLC39A1, SLC39A8, SLC41A1, SLC45A3, SLC50A1, SLC6A20, SLF1, SMARCAD1, SMARCAL1, SMIM15, SND1, SNX2, SNX24, SPACDR, SPC25, SPCS1, SPDYE3, SPINK8, SRD5A3, SSBP3, SSR1, ST7L, STAB1, STAG3,
STIL, STRN, STX6, SYT11, SZT2, TACC3, TADA1, TAF6, TAGLN2, TANK, TARS2, TBC1D5, TBR1, TBX15, TCF23, TCP11, TCTA, TEX46, TFDP2, TFPI, THADA, THBS3, THOC7, TIE1, TMA7,
TMCC2, TMEM115, TMEM129, TMEM131, TMEM165, TMEM214, TMEM69, TMEM81, TMEM89, TNIK, TNS1, TPM3, TRAIP, TRAPPC13, TRAPPC14, TREX1, TRIM23, TRIM27, TRIM38, TRIM46, TSC22D2, TSC22D4, TUSC2, UBA5, UBA7,
UBAP2L, UBD, UCN2, UQCC5, UQCRC1, USP19, USP4, USP46, VANGL2, VCAN, VIT, VRK2, WARS2, WDR12, WDR6, WDR75, WLS, WNT2B, YY1AP1, ZAP70, ZCWPW1, ZFP36L2, ZGRF1, ZIC1, ZIC4,
ZKSCAN1, ZKSCAN3, ZKSCAN4, ZKSCAN8, ZMYND10, ZNF165, ZNF184, ZNF3, ZNF311, ZNF322, ZNF391, ZNF589, ZSCAN12, ZSCAN16, ZSCAN21, ZSCAN23, ZSCAN31, ZSCAN9, ZSWIM6
